Organism: Homo sapiens
Source: Enrichr library Rummagene kinases
Set type: gene sets mined from supplementary tables of open-access papers
Resource: https://rummagene.com/

Genes (40):
TNFRSF10C TBXA2R TNFRSF10D TMC8 VSX1 TP53 TYR TNXA TSC1 TNFRSF10B UROD WRAP53 TINF2 ZEB1 TRAF6 TGM5 TNXB WNT10A TP63 TLR1 ZMPSTE24 TERT TYRP1 XPC WDR35
TSC2 TNFRSF10A XPA UROS TGM1 TEK TGFBI TUBG1 TMC6 XYLT2 VPS33B USB1 TLR5 TREX1 ZNF750

Gene set: PMC10354868-Table1.docx-0-STK4 STK4
Study: PMC10354868
